Organism: Homo sapiens
Source: Rat Genome Database disease ontology annotations
Evidence codes: EXP inferred from experiment; IAGP association of genotype and phenotype; ISS sequence or structural similarity

Genes annotated directly (3):
- LCAT (lecithin-cholesterol acyltransferase): EXP from CTD; IAGP from ClinVar; IAGP from OMIM; 11 more
- DTHD1 (death domain containing 1): IAGP from ClinVar PMID:25741868
- APOA1 (apolipoprotein A1): IAGP from ClinVar PMID:28492532

Disease: Norum disease
An autosomal recessive disorder of lipoprotein metabolism caused by mutation of LECITHIN CHOLESTEROL ACYLTRANSFERASE gene. It is characterized by low HDL-cholesterol levels, and the triad of CORNEAL OPACITIES; HEMOLYTIC ANEMIA; and PROTEINURIA with renal failure.
Identifier: DOID:1391
Synonyms: alpha LCAT deficiency; alpha Lecithin Cholesterol Acyltransferase Deficiency; dyslipoproteinemic corneal dystrophy; FED; Fish Eye Disease; LCATA Deficiencies
Parent terms: is a hypolipoproteinemia; is a Hypoalphalipoproteinemias
